Organism: Saccharomyces cerevisiae
Source: YeastEnrichr library GO Biological Process 2018
Set type: genes annotated to a Gene Ontology biological process

Genes (66):
YDR341C, MEF2, MRPL17, IMG1, TUF1, MRPL6, RSM23, RSM7, MRPL24, MRPL9, MRPL28, MRP7, TYS1, RSM26, RSM27, MRPL8, MRPS5, MRPL31, MRP20, MRPL1, MRPL32, MRPL22, MRF1, MRPL10, MRP21,
PTH1, PPE1, MRPL4, MEF1, CCM1, MRPL3, MSR1, MRPL11, MMF1, MRPL7, MRP2, MRPL27, MRPL23, RSM24, RML2, IMG2, MHR1, MRPL16, MRPL25, MNP1, MRP1, RSM25, RSM28, RPO41, MRPL15,
PET123, MRPL13, RTC6, MRP51, PTH4, RRF1, MRP4, MRPL20, MRPL19, RSM22, MRPS8, HTS1, VAR1, ISM1, MRP49, SLS1

Gene list: mitochondrial gene expression (GO:0140053)
